# GO0035584 calcium mediated signaling using intracellular calcium source

Organism: Mus musculus
Source: miEAA, miRWalk GO mature

microRNAs (7):
mmu-miR-149-5p, mmu-miR-181a-5p, mmu-miR-223-3p, mmu-miR-30e-5p, mmu-miR-324-3p, mmu-miR-340-5p, mmu-miR-7b-5p
